Organism: Mus musculus
Source: Mouse Genome Informatics, Mammalian Phenotype annotations of single-gene genotypes

Genes whose perturbation gives this phenotype (2):
- Idua (iduronidase, alpha-L): Idua<tm1Efn>/Idua<tm1Efn> PMID:15979918
- Hbegf (heparin-binding EGF-like growth factor): Hbegf<tm1.1Mek>/Hbegf<tm1.1Mek> PMID:12621152

Phenotype: enlarged tricuspid valve
an increase in the total area occupied by the tricuspid valve
Identifier: MP:0010627
Synonyms: enlarged right atrioventricular valve; enlarged right AV valve; increased right atrioventricular valve size; increased right AV valve size; increased tricuspid valve size
Parent terms: is a abnormal tricuspid valve morphology; is a enlarged atrioventricular valve
